premature menopause
Rattus norvegicus, Rat Genome Database disease ontology annotations

An ovarian dysfunction that is the loss of normal ovarian function before age 40.

Identifier: DOID:10787
Synonyms: menopause praecox
Parent terms: is a ovarian dysfunction
Child terms with annotated genes: Blepharophimosis Syndrome Type 1 (1)
Evidence codes: IEP expression pattern; ISO sequence orthology

Genes annotated directly (8):
- Pex6 (peroxisomal biogenesis factor 6): ISO from ClinVar PMID:19877282
- Dnah1 (dynein, axonemal, heavy chain 1): ISO from ClinVar PMID:25741868
- Polg (DNA polymerase gamma, catalytic subunit): ISO PMID:15351195
- Nek8 (NIMA-related kinase 8): ISO from ClinVar PMID:23418306
- Hmgcr (3-hydroxy-3-methylglutaryl-CoA reductase): IEP PMID:24619822
- Fgf10 (fibroblast growth factor 10): treatment, ISO PMID:27679811
- Rad50 (RAD50 double strand break repair protein): ISO from ClinVar PMID:16385572
- Abca1 (ATP binding cassette subfamily A member 1): IEP PMID:24619822

Further genes annotated to more specific terms (1):
Foxl2
